Phenotype: pharyngeal tracheal branch
Species: Drosophila melanogaster
Database: FlyBase phenotype annotations (phenotypic class, or the anatomical structure affected)
Description: Embryonic/larval trachea that arises from a bifurcation of the cerebropharyngeal branch and targets (tracheates) the pharynx.
Identifier: FBbt:00000394
Synonyms: cerebropharyngeal (anterior) branch; dorsal cervical anterior branch; PB
Parent terms: is a larval tracheal branch of Tr1; is a primary tracheal branch

Genes whose perturbation gives this phenotype (2):
- pio (piopio): pio<2R-16> PMID:12973360
- dpy (dumpy): dpy<olvR> PMID:12973360
